Organism: Homo sapiens
Source: Enrichr library Reactome 2022
Set type: genes taking part in a curated pathway
Resource: https://reactome.org/download-data

Genes (9):
- SLCO1B3 (solute carrier organic anion transporter family member 1B3)
- CYP3A4 (cytochrome P450 family 3 subfamily A member 4)
- PON3 (paraoxonase 3)
- ABCB1 (ATP binding cassette subfamily B member 1)
- PON1 (paraoxonase 1)
- ABCC2 (ATP binding cassette subfamily C member 2)
- UGT1A3 (UDP glucuronosyltransferase family 1 member A3)
- SLCO1B1 (solute carrier organic anion transporter family member 1B1)
- SLCO2B1 (solute carrier organic anion transporter family member 2B1)

Set: Atorvastatin ADME R-HSA-9754706
